# optic nerve morphogenesis

Organism: Homo sapiens
Source: Gene Ontology annotations
Aspect: biological process
Evidence codes: ISS sequence or structural similarity

The process in which the anatomical structure of the optic nerve is generated and organized. The sensory optic nerve originates from the bipolar cells of the retina and conducts visual information to the brainstem. The optic nerve exits the back of the eye in the orbit, enters the optic canal, and enters the central nervous system at the optic chiasm (crossing) where the nerve fibers become the optic tract just prior to entering the hindbrain.

Genes annotated directly (2):
- CHRNB2 (cholinergic receptor nicotinic beta 2 subunit): involved in, ISS
- PAX2 (paired box 2): involved in, ISS

Identifier: GO:0021631
Parent terms: is a cranial nerve morphogenesis; part of optic nerve development
Child terms with annotated genes: optic nerve structural organization (1)
